Organism: Caenorhabditis elegans
Source: Alliance of Genome Resources curated wild-type expression

Genes expressed here (1):
- lin-12 (lin-12/Notch intracellular domain): (Nematoda Life Stage, in situ reporter) PMID:8647389

Structure: Z4.paappa hermaphrodite
Posterior epithelial sheath cell of proximal arms, have muscle fibers, and of pedigree Z4.paappa.
Identifier: WBbt:0004468
Parent terms: is a posterior epithelial sheath cell of proximal gonadal arms
